mitotic domain N
Drosophila melanogaster, Alliance of Genome Resources curated wild-type expression

Mitotic domain N is the ventrolateral region surrounding mitotic domains 16, 17 and 21.

Identifier: FBbt:00000089
Parent terms: is a mitotic domain

Genes expressed here (1):
- stg (string): (embryonic stage 9, in situ reporter) PMID:10101114; (embryonic stage 9, RNA in situ) PMID:10101114
